Organism: Danio rerio
Source: Gene Ontology annotations
Aspect: biological process
Evidence codes: IBA biological aspect of ancestor; IEA electronic annotation

Genes annotated directly (1):
- fpgs (folylpolyglutamate synthase): involved in, IBA; IEA

GO term: tetrahydrofolylpolyglutamate biosynthetic process
The chemical reactions and pathways resulting in the formation of tetrahydrofolylpolyglutamate, a folate derivative comprising tetrahydrofolate attached to a chain of glutamate residues.
Identifier: GO:0046901
Synonyms: tetrahydrofolate polyglutamylation; tetrahydrofolyl-[Glu](n) biosynthesis; tetrahydrofolyl-[Glu](n) biosynthetic process; tetrahydrofolylpolyglutamate anabolism; tetrahydrofolylpolyglutamate biosynthesis; tetrahydrofolylpolyglutamate formation
Parent terms: is a folic acid-containing compound biosynthetic process; is a tetrahydrofolylpolyglutamate metabolic process
